Compounds and their targets, Probes & Drugs
Organism: Homo sapiens
Each line gives the genes, then the name.

DLG4 (biochemical pActivity 5.16) -> KSG-YEKLSSIESDV
DLG4 (biochemical pActivity 5.36) -> Tat-NR2B9c
DLK1 (biochemical pActivity 9.0); MAP3K12 (inhibitor; biochemical pActivity 9.0) -> compound 16d [Tao et al., 2009]
DNAB (biochemical pActivity 4.01); RECA (biochemical pActivity 7.45); GAA (biochemical pActivity 4.7) -> PD228664
DNAB (biochemical pActivity 4.28); RECA (biochemical pActivity 5.5); MAPT (biochemical pActivity 4.78) -> PD225886
DNAB (biochemical pActivity 4.7); TSHR (biochemical pActivity 4.5) -> WAY-312609
DNAB (biochemical pActivity 5.7); GAA (biochemical pActivity 4.85); RECA (biochemical pActivity 6.68) -> PD226993
DNAC (biochemical pActivity 4.82) -> WAY-344600
DNAE (biochemical pActivity 5.8) -> PD096003
DNASE1L3 (cellular pActivity 4.46) -> Fmoc-D-Cha-OH
DNK (biochemical pActivity 4.19); TK (biochemical pActivity 4.77) -> Spongothymidine
DNK (biochemical pActivity 4.25); TK2 (biochemical pActivity 5.01); TK (biochemical pActivity 4.77) -> PD179244
DNK (biochemical pActivity 4.4); TK2 (biochemical pActivity 5.33) -> PD180757
DNK (biochemical pActivity 4.77); TK2 (biochemical pActivity 6.3); TK (biochemical pActivity 5.43) -> PD119252
DNM1 (biochemical pActivity 4.01) -> P7C3
DNM1 (biochemical pActivity 4.47) -> DECYLAMINE
DNM1 (biochemical pActivity 4.55) -> OCTADECYLAMINE
DNM1 (biochemical pActivity 4.79); PTPN11 (inhibitor) -> Dodecyltrimethylammonium
DNM1 (biochemical pActivity 4.83) -> N,N-Dimethyldodecylamine
DNM1 (biochemical pActivity 5.04); WASL (biochemical pActivity 5.46) -> Clathrin-IN-4
DNM1 (biochemical pActivity 5.48; cellular pActivity 5.3); DNM2 (biochemical pActivity 4.8; cellular pActivity 5.3) -> Dynole 34-2
DNM1 (biochemical pActivity 5.5) -> Trimethyloctadecylammonium bromide
DNM1 (biochemical pActivity 5.77) -> Bis-T-23
DNM1 (biochemical pActivity 5.82) -> MMV000839
DNM1 (biochemical pActivity 6.0) -> Dynamin IN-1
DNM1 (biochemical pActivity 6.0) -> Dynamin IN-2
DNM1 (cellular pActivity 4.97) -> PD235647
DNM1L (biochemical pActivity 5.92) -> MB 0223
DNM1L (biochemical pActivity 6.04) -> Drp1-IN-1
DNM2 (biochemical pActivity 5.27; cellular pActivity 5.72) -> Dynole 2?24
DNMT1 (binding agent; biochemical pActivity 6.69) -> DNMT1 degrader 6k
DNMT1 (biochemical pActivity 4.09) -> WAY-601037
DNMT1 (biochemical pActivity 4.34); DNMT3A (biochemical pActivity 5.36) -> PMID27376512-Compound-Figure3CG
DNMT1 (biochemical pActivity 4.68) -> WAY-296984
DNMT1 (biochemical pActivity 4.89); DNMT3A (cellular pActivity 6.41); DNMT3L (cellular pActivity 6.41) -> DY-46-2
DNMT1 (biochemical pActivity 4.93); F12 (biochemical pActivity 5.39) -> PD011779
DNMT1 (biochemical pActivity 5.17) -> NSC177365
DNMT1 (biochemical pActivity 5.31) -> ML113 Analog
DNMT1 (biochemical pActivity 5.31); NSD2 (biochemical pActivity 6.21) -> PD011777
DNMT1 (biochemical pActivity 5.48); PRMT1 (biochemical pActivity 4.43) -> DC-05
